Gene set: RAET1E
Species: Homo sapiens
Database: Harmonizome dataset Pathway Commons Protein-Protein Interactions
Description: retinoic acid early transcript 1E. This gene belong to the RAET1 family, which consists of major histocompatibility complex (MHC) class I-related genes located in a cluster on chromosome 6q24.2-q25.3. This and RAET1G protein differ from other RAET1 proteins in that they have type I membrane-spanning sequences at their C termini rather than glycosylphosphatidylinositol anchor sequences. This protein functions as a ligand for NKG2D receptor, which is expressed on the surface of several types of immune cells, and is involved in innate and adaptive immune responses. Alternatively spliced transcript variants encoding different isoforms have been found for this gene.[provided by RefSeq, Aug 2011] (NCBI Entrez Gene Database, 135250)
Link: http://www.ncbi.nlm.nih.gov/gene/135250
Set type: interacting protein
Association: protein-protein associations from low-throughput or high-throughput protein-protein interaction data
Measurement: association by data aggregation

Genes (1):
KLRK1
